Organism: Homo sapiens
Source: Alliance of Genome Resources disease annotations
Evidence codes: IAGP association of genotype and phenotype; IEA electronic annotation

Associated genes (1):
- SYNJ1 (synaptojanin 1): implicated via orthology, IEA based on Synj1 (Mmu) | implicated, IAGP

Disease: Parkinson's disease 20
An early-onset Parkinson disease that has material basis in homozygous mutation in the SYNJ1 gene on chromosome 21q22.
Identifier: DOID:0060898
Synonyms: early-onset Parkinson's disease 20; early-onset Parkinson disease 20; PARK20
Parent terms: is a autosomal recessive disease; is a early-onset Parkinson's disease
